cell chemotaxis
Xenopus laevis, Gene Ontology annotations

The directed movement of a motile cell guided by a specific chemical concentration gradient. Movement may be towards a higher concentration (positive chemotaxis) or towards a lower concentration (negative chemotaxis).

Identifier: GO:0060326
Parent terms: is a chemotaxis; is a cell migration; part of cellular response to chemical stimulus
Child terms with annotated genes: leukocyte chemotaxis (1)
Aspect: biological process
Evidence codes: IDA direct assay; ISS sequence or structural similarity

Genes annotated directly (2):
- cxcl12.L (C-X-C motif chemokine ligand 12 L homeolog): acts upstream of or within, IDA PMID:11859124
- ephb1.S (EPH receptor B1 S homeolog): acts upstream of or within, ISS

Further genes annotated to more specific terms (1):
pikfyve.L
